Organism: Canis lupus familiaris
Source: Gene Ontology annotations
Aspect: molecular function
Evidence codes: IBA biological aspect of ancestor; IEA electronic annotation

Genes annotated directly (1):
- CSAD: enables, IBA; IEA

GO term: sulfinoalanine decarboxylase activity
Catalysis of the reaction: 3-sulfino-L-alanine = hypotaurine + CO2.
Identifier: GO:0004782
Synonyms: sulphinoalanine decarboxylase activity
Parent terms: is a carboxy-lyase activity
